# skin inflammation

Organism: Mus musculus
Source: Mouse Genome Informatics, Mammalian Phenotype annotations of single-gene genotypes

local accumulation of fluid, plasma proteins, and leukocytes in the skin

Genes whose perturbation gives this phenotype (43):
- Il17ra (interleukin 17 receptor A): Il17ra<tm1.2Kurs>/Il17ra<tm1.2Kurs> PMID:22951726
- Tmem79 (transmembrane protein 79): Tmem79<ma>/Tmem79<ma> PMID:24084074
- Card14 (caspase recruitment domain family, member 14): Card14<em9Lutzy>/Card14<+> PMID:29689250; Card14<em2Tshu>/Card14<+> PMID:29980436; Card14<em3Tshu>/Card14<+> PMID:29980436; 1 more
- Tax1bp1 (Tax1 (human T cell leukemia virus type I) binding protein 1): Tax1bp1<tm1Ktj>/Tax1bp1<tm1Ktj> PMID:18239685
- Tbk1 (TANK-binding kinase 1): Tbk1<tm1.1Lex>/Tbk1<tm1.1Lex> PMID:20651301
- Psmb10 (proteasome (prosome, macropain) subunit, beta type 10): Psmb10<Tub6>/Psmb10<Tub6> PMID:29654304
- Col3a1 (collagen, type III, alpha 1): Col3a1<Tsk2>/Col3a1<+> PMID:8849351
- Pstpip2 (proline-serine-threonine phosphatase-interacting protein 2): Pstpip2<Lupo>/Pstpip2<Lupo> PMID:16397132; Pstpip2<m1Bcs>/Pstpip2<m1Bcs> PMID:22646813
- Scarf1 (scavenger receptor class F, member 1): Scarf1<tm1Tkms>/Scarf1<tm1Tkms> PMID:23892722
- Krt76 (keratin 76): Krt76<tm1a(KOMP)Wtsi>/Krt76<tm1a(KOMP)Wtsi> PMID:25340873
- Cd109 (CD109 antigen): Cd109<tm1Mat>/Cd109<tm1Mat> PMID:22846721
- Gba1 (glucosylceramidase beta 1): Gba1<tm1Rlp>/Gba1<tm1Rlp> PMID:11994410
- Il1rn (interleukin 1 receptor antagonist): Il1rn<tm1Nick>/Il1rn<tm1Nick> PMID:15086551
- Col17a1 (collagen, type XVII, alpha 1): Col17a1<tm1Tiin>/Col17a1<tm1Tiin> PMID:25310407
- Wdr1 (WD repeat domain 1): Wdr1<rede>/Wdr1<rede> PMID:17515402; Wdr1<Gt(XN462)Byg>/Wdr1<rede> PMID:17515402
- Tgfb1 (transforming growth factor, beta 1): Tgfb1<tm1Doe>/Tgfb1<tm1Doe> PMID:1436033
- Ppard (peroxisome proliferator activator receptor delta): Ppard<tm1Jps>/Ppard<tm1Jps> PMID:10866668
- Mta2 (metastasis-associated gene family, member 2): Mta2<tm1.1Yzha>/Mta2<tm1.1Yzha> PMID:18353770
- Krt2 (keratin 2): Krt2<tm1a(KOMP)Wtsi>/Krt2<tm1a(KOMP)Wtsi> PMID:24751727
- seb (seborrheic dermatitis): seb/seb PMID:2961926
- Socs1 (suppressor of cytokine signaling 1): Socs1<tm2Wehi>/Socs1<tm2Wehi> PMID:11606785
- Nfkbiz (nuclear factor of kappa light polypeptide gene enhancer in B cells inhibitor, zeta): Nfkbiz<tm1Aki>/Nfkbiz<tm1Aki> PMID:18441309
- Relb (Relb proto-oncogene, NFKB subunit): Relb<Tg(H2-K1/GH1)106Bri>/Relb<Tg(H2-K1/GH1)106Bri> PMID:1443055
- Stat6 (signal transducer and activator of transcription 6): Stat6<tm1Aki>/Stat6<tm1Aki> PMID:18441309
- Ifih1 (interferon induced with helicase C domain 1): Ifih1<Rgsc422>/Ifih1<+> PMID:24530055
- Scara5 (scavenger receptor class A, member 5): Scara5<tm1Ktry>/Scara5<tm1Ktry> PMID:23499552
- Gt(ROSA)26Sor (gene trap ROSA 26, Philippe Soriano): Gt(ROSA)26Sor<tm3.1(CAG-Il17a)Awai>/Gt(ROSA)26Sor<+> PMID:19075395
- Acer1 (alkaline ceramidase 1): Acer1<tm1a(EUCOMM)Wtsi>/Acer1<tm1a(EUCOMM)Wtsi> PMID:27126290
- Jak1 (Janus kinase 1): Jak1<M1Mhda>/Jak1<+> PMID:23791841
- Ikbkg (inhibitor of kappaB kinase gamma): Ikbkg<tm1Mpa>/Ikbkg<+> PMID:10911992
- Adam17 (a disintegrin and metallopeptidase domain 17): Adam17<tm1.1Srj>/Adam17<tm1.1Srj> PMID:20603312
- Gsdma3 (gasdermin A3): Gsdma3<Ae>/Gsdma3<+> PMID:22155111
- Chuk (conserved helix-loop-helix ubiquitous kinase): Chuk<tm2Yhu>/Chuk<tm2Yhu> PMID:23597566
- Flg (filaggrin): Flg<ft>/Flg<ft> PMID:19349982
- Foxp3 (forkhead box P3): Foxp3<tm1.1Ayr>/Y PMID:12612578; Foxp3<sf>/Y PMID:17207605
- Aldh18a1 (aldehyde dehydrogenase 18 family, member A1): Aldh18a1<tm1a(KOMP)Wtsi>/Aldh18a1<+> PMID:25340873
- Mpzl3 (myelin protein zero-like 3): Mpzl3<tm1(KOMP)Mbp>/Mpzl3<tm1(KOMP)Mbp> PMID:24531688
- Sharpin (SHANK-associated RH domain interacting protein): Sharpin<cpdm>/Sharpin<cpdm> PMID:17538631; Sharpin<cpdm-Dem>/Sharpin<cpdm-Dem> PMID:17538631
- Trex1 (three prime repair exonuclease 1): Trex1<tm1Tld>/Trex1<tm1Tld> PMID:23972988; Trex1<tm1Tld>/Trex1<tm1Tld> PMID:22284419
- Tnf (tumor necrosis factor): Tnf<tm1Ljo>/Tnf<tm1Ljo> PMID:12496444
- Mefv (Mediterranean fever): Mefv<tm5.1(MEFV)Chae>/Mefv<tm5.1(MEFV)Chae> PMID:21600797
- Ptpn6 (protein tyrosine phosphatase, non-receptor type 6): Ptpn6<me-B2>/Ptpn6<me-B2> PMID:21435452
- Nos2 (nitric oxide synthase 2, inducible): Nos2<tm1Lau>/Nos2<tm1Lau> PMID:10948185

Further genes annotated to more specific terms (65):
Diaph1 Fgl1 Slc33a1 Ifnk Nfkbia Zfp36 Plcg2 Slc30a4 Ackr2 Ctse Ereg Hic1 Traf3ip2 Mme Kprp Itgb3 Fads2 Scn9a Rag1 Top3b Foxo3 Trim21 Prnp Rel Fasl
Tom1l2 Cacna1c Card11 Elovl3 Blmh Sh3bp2 Nlrp3 Ndfip1 Pla2g4e Gpx8 Clec10a Cmtm4 Pla1a Stard7 Fgr Pkp3 Itgb2 Il36rn Fto C9orf72 Tcrd Rag2 Dsc1 Klk6 Trpv3
Alox15 Kitl Brca1 Plgrkt Ctsl Dsg4 Vdr Irf2 Eps15 Zdhhc2 Arih2 Tinf2 Loricrin Clpp Polb

Identifier: MP:0004947
Synonyms: rubor
Parent terms: is a increased inflammatory response; is a abnormal skin physiology
Child terms with annotated genes: dermatitis (72); increased susceptibility to chemically induced skin inflammation (3); decreased susceptibility to chemically induced skin inflammation (6)
